microRNA set: bZIP7
Species: Arabidopsis thaliana
Database: miEAA, NPInter mature

microRNAs (1):
ath-miR773b-3p
